phenylalanine-tRNA ligase complex
Mus musculus, Gene Ontology annotations

An enzyme complex that catalyzes the ligation of phenylalanine to tRNA(Phe), forming L-phenylalanyl-tRNA(Phe).

Identifier: GO:0009328
Parent terms: is a catalytic complex; part of cytoplasm
Aspect: cellular component
Evidence codes: IBA biological aspect of ancestor; IEA electronic annotation; ISO sequence orthology; ISS sequence or structural similarity

Genes annotated directly (2):
- Farsa (phenylalanyl-tRNA synthetase, alpha subunit): part of, ISS; IBA; IEA; ISO
- Farsb (phenylalanyl-tRNA synthetase, beta subunit): part of, ISS; IBA; IEA; ISO
